Relations of Homo sapiens PELP1 in MSigDB transcription factor motif sets, through Pathway Commons

PELP1 has its expression controlled by CREB1; E2F1; MAZ; MYB; NF1; POU2F1; TFDP1.